negative regulation of necroptotic process
Macaca mulatta, Gene Ontology annotations

Any process that decreases the rate, frequency or extent of a necroptotic process, a necrotic cell death process that results from the activation of endogenous cellular processes, such as signaling involving death domain receptors or Toll-like receptors.

Identifier: GO:0060546
Parent terms: is a regulation of necroptotic process; is a negative regulation of programmed necrotic cell death
Regulates: negatively regulates necroptotic process
Aspect: biological process
Evidence codes: IBA biological aspect of ancestor; IEA electronic annotation

Genes annotated directly (2):
- BIRC3 (baculoviral IAP repeat containing 3): involved in, IBA
- BIRC2 (baculoviral IAP repeat containing 2): involved in, IBA

Genes annotated directly: involved in, IEA (9):
- BOK (BCL2 family apoptosis regulator BOK)
- MAP3K7 (mitogen-activated protein kinase kinase kinase 7)
- RIPK1 (receptor interacting serine/threonine kinase 1)
- CASP8 (caspase 8)
- ADPRS (ADP-ribosylserine hydrolase)
- PELI1 (pellino E3 ubiquitin protein ligase 1)
- YBX3 (Y-box binding protein 3)
- MUTYH (mutY DNA glycosylase)
- SLC25A4 (solute carrier family 25 member 4)
